Organism: Homo sapiens
Source: miEAA, NPInter mature

microRNAs (1):
hsa-miR-106a-3p

microRNA set: FTO-IT1
